increased susceptibility to Flaviviridae infection induced morbidity/mortality
Mus musculus, Mouse Genome Informatics, Mammalian Phenotype annotations of single-gene genotypes

increased likelihood that an organism will display the expected moribund state caused by a Flaviviridae infection or from components of or toxins produced by a virus from this Family

Identifier: MP:0031044
Synonyms: decreased resistance to Flaviviridae infection induced morbidity/mortality; increased sensitivity to Flaviviridae infection induced morbidity/mortality
Parent terms: is a increased susceptibility to Flaviviridae infection; is a increased susceptibility to Riboviria infection induced morbidity/mortality

Genes whose perturbation gives this phenotype (8):
- Cgas (cyclic GMP-AMP synthase): Cgas<tm1d(EUCOMM)Hmgu>/Cgas<tm1d(EUCOMM)Hmgu> PMID:24284630
- Dhx58 (DExH-box helicase 58): Dhx58<tm1Itl>/Dhx58<tm1Itl> PMID:22841161
- Il34 (interleukin 34): Il34<tm1b(EUCOMM)Wtsi>/Il34<tm1b(EUCOMM)Wtsi> PMID:22729249
- Mavs (mitochondrial antiviral signaling protein): Mavs<tm1Aki>/Mavs<tm1Aki> PMID:20140199
- Rigi (RNA sensor RIG-I): Rigi<tm1Aki>/Rigi<tm1Aki> PMID:16625202
- Sarm1 (sterile alpha and HEAT/Armadillo motif containing 1): Sarm1<tm1.1Diam>/Sarm1<tm1.1Diam> PMID:19587044
- Selenok (selenoprotein K): Selenok<tm1.2Itl>/Selenok<tm1.2Itl> PMID:21220695
- Stat2 (signal transducer and activator of transcription 2): Stat2<tm1.1(STAT2)Diam>/Stat2<tm1.1(STAT2)Diam> PMID:29746837
